detection of sucrose stimulus
Saccharomyces cerevisiae S288C, Gene Ontology annotations

The series of events in which a sucrose stimulus is received by a cell and converted into a molecular signal.

Identifier: GO:0009731
Parent terms: is a response to sucrose; is a detection of disaccharide stimulus
Aspect: biological process
Evidence codes: IMP mutant phenotype

Genes annotated directly (1):
- GPR1 (Gpr1p): involved in, IMP PMID:15494315
